GO term: regulation of synapse pruning
Species: Sus scrofa
Database: Gene Ontology annotations
Description: Any process that modulates the frequency, rate or extent of synapse pruning.
Identifier: GO:1905806
Synonyms: regulation of synapse clearance; regulation of synapse disassembly; regulation of synapse elimination; regulation of synapse removal
Parent terms: is a regulation of synapse organization
Regulates: regulates synapse pruning
Child terms with annotated genes: positive regulation of synapse pruning (1); regulation of excitatory synapse pruning (1)
Aspect: biological process
Evidence codes: IEA electronic annotation

Genes annotated directly: involved in, IEA (5):
ADGRB3 C1QL1 ITGB1 PLXNC1 VANGL2

Further genes annotated to more specific terms (2):
- TREM2 (triggering receptor expressed on myeloid cells 2)
- KCNK13 (potassium two pore domain channel subfamily K member 13)
